Phenotype: caudal peduncle
Species: Danio rerio
Database: ZFIN single-gene phenotypes, by affected structure or process
Description: Portion of the fish's body that is posterior to the vent and anterior to the caudal fin.
Identifier: ZFA:0000178
Parent terms: is a anatomical entity; is a organism subdivision; part of post-vent region
Aspect: zebrafish anatomy

Genes whose perturbation gives this phenotype (1):
- edar (ectodysplasin A receptor): (vertebra deformed) edar<dmh3/+> ZDB-PUB-170825-12; (deformed) edar<dmh3/+> ZDB-PUB-170825-12
